Organism: Saccharomyces cerevisiae S288C
Source: Alliance of Genome Resources disease annotations
Evidence codes: IEA electronic annotation

Associated genes (1):
- TLG2 (t-SNARE syntaxin TLG2): implicated via orthology, IEA based on STX16 (Hsa)

Disease: pseudohypoparathyroidism type 1B
A pseudohypoparathyroidism characterized by isolated renal parathyroid hormone (PTH) resistance resulting in hypocalcemia, hyperphosphatemia and elevated PTH levels that has material basis in mutations that alter the methylation pattern of GNAS on 20q13.32. Mutations in GNAS, GNAS-AS1, and STX16 have been shown to alter the methylation pattern of GNAS.
Identifier: DOID:0080222
Synonyms: PHD1b; PHD Ib; PHP1B; PHP IB; pseudohypoparathyroidism type IB
Parent terms: is a pseudohypoparathyroidism
